Gene list: VMRCLCP
Species: Homo sapiens
Database: Harmonizome dataset CCLE Cell Line Gene Mutation Profiles
Description: cell line derived from lung (Cancer Cell Line Encyclopedia)
Set type: cell line
Association: gene-cell line associations by mutation of gene in cell line
Measurement: gene mutation by hybrid capture sequencing

Genes (85):
NR1H2, CYCS, TLK2, CUBN, CXCL12, PKHD1, PIK3C2G, ILK, KAT6B, ADAM17, TOP2A, PPARD, BCR, GRIA3, EPHA6, SMG1, RASA1, RPS6KL1, PDE4DIP, TP63, MAP3K14, LMNB1, MAML2, MAP3K2, FMN2,
RECQL4, STK10, NEK10, AKAP12, FURIN, KLK7, ALPK2, NPAT, TENM1, CLTCL1, IGF1R, ROBO2, CACNB2, NEK11, PRKDC, SEPTIN9, CTNNA2, WDHD1, GLYATL2, PRKG1, ERN1, MAP2K1, REL, PDGFRA, MAP3K4,
VEGFC, CAMK2B, DNMT1, NIPBL, CBL, CSMD3, MFSD2A, PLCG1, ITPR2, MIEN1, ADGRG4, TGFB2, HIF1A, MAP3K1, PAX3, ETV1, CYLD, TP53, NCAM1, TLK1, CASP4, RSKR, ADAM28, TRPS1, CLTC,
TTN, STK31, CEP43, GUCY2C, FN1, PRKCA, MAML3, TMEM123, FSCB, ABL2
